Organism: Homo sapiens
Source: Gene Ontology annotations
Aspect: molecular function
Evidence codes: IDA direct assay; IEA electronic annotation; IMP mutant phenotype; ISS sequence or structural similarity

Genes annotated directly (3):
- NOS1 (nitric oxide synthase 1): enables, IMP (occurs in neuron; has input GAPDH; causally upstream of positive regulation of neuron apoptotic process; occurs in neuron; has input CDK5) PMID:28089352
- BLVRB (biliverdin reductase B): enables, IDA (has input HMOX2) PMID:38056462; IDA (has input IRS1; has input INSR; part of negative regulation of insulin receptor signaling pathway) PMID:38056462; IEA
- GAPDH (glyceraldehyde-3-phosphate dehydrogenase): enables, ISS; IEA

GO term: peptidyl-cysteine S-nitrosylase activity
Catalysis of the transfer of a nitric oxide (NO) group to a sulphur atom within a cysteine residue of a protein.
Identifier: GO:0035605
Synonyms: S-nitrosylase activity
Parent terms: is a transferase activity, transferring nitrogenous groups; is a catalytic activity, acting on a protein
